Organism: Mus musculus
Source: miEAA, GO Annotations indirect mature

microRNAs (10):
- mmu-miR-129-5p
- mmu-miR-149-5p
- mmu-miR-1896
- mmu-miR-3064-5p
- mmu-miR-3085-3p
- mmu-miR-3087-3p
- mmu-miR-3470b
- mmu-miR-465a-5p
- mmu-miR-465b-5p
- mmu-miR-465c-5p

microRNA set: tRNA transport (GO:0051031)
